# GOBP_INFLAMMATORY_RESPONSE_TO_ANTIGENIC_STIMULUS

Organism: Homo sapiens
Source: MSigDB 2026.2.Hs, GO biological process

inflammatory response to antigenic stimulus

Members (63):
FCGR2C NPY5R LYN PRKAR2B FCGR1BP RHBDF2 MIR19A GATA3 PRKAR1A FUT7 IGHG1 FCER1A PSMA1 HMGB2 FYN BTK KDM6B ELANE ORM2 NLRP6 SELENOS NPY MKRN2 PNMA1 HLA-E
PRKAR1B FCGR3A GNAS MIR19B1 PARK7 FCGR2A PRKAR2A PLCG1 ORM1 HCK FGR YES1 CD81 ZP3 FCGR2B FCGR1A PLA2G2D IL2RA TREM2 HMGB1 MIR105-1 IL25 PLK2 MIR302E FURIN
KARS1 SRC IGHE CCR7 CD68 FCGR3B SYK NPFF CD6 TNF PSMB4 HLA-DRB1 MAPK14

Exact source: GO:0002437
